# Glossalgia

Organism: Homo sapiens
Source: Harmonizome dataset DisGeNET Gene-Phenotype Associations
Set type: phenotype
Association: gene-phenotype associations curated from genetic association studies
Measurement: genetic association by data aggregation from genome-wide association and other genetic association studies

Genes (11):
- AHSA1 (activator of HSP90 ATPase activity 1)
- AIMP2 (aminoacyl tRNA synthetase complex interacting multifunctional protein 2)
- ARTN (artemin)
- CALCA (calcitonin related polypeptide alpha)
- CRK (CRK proto-oncogene, adaptor protein)
- GDNF (glial cell derived neurotrophic factor)
- GRAP2 (GRB2 related adaptor protein 2)
- MAPK1 (mitogen-activated protein kinase 1)
- MAPK14 (mitogen-activated protein kinase 14)
- POLDIP2 (DNA polymerase delta interacting protein 2)
- RNF19A (ring finger protein 19A, RBR E3 ubiquitin protein ligase)

Link: https://www.disgenet.org/browser/0/1/0/C0017672
